Gene list: centers
Species: Homo sapiens
Database: Harmonizome dataset GeneRIF Biological Term Annotations
Set type: biological term
Association: gene-biological term associations from literature-supported statements describing functions of genes
Measurement: association by literature curation

Genes (54):
- RYR1 (ryanodine receptor 1)
- PDCD1 (programmed cell death 1)
- MCM3AP (minichromosome maintenance complex component 3 associated protein)
- PCNA (proliferating cell nuclear antigen)
- CEP192 (centrosomal protein 192)
- CDKN1A (cyclin dependent kinase inhibitor 1A)
- IL2RA (interleukin 2 receptor subunit alpha)
- GBA1 (glucosylceramidase beta 1)
- BCL6 (BCL6 transcription repressor)
- TUBGCP6 (tubulin gamma complex component 6)
- AICDA (activation induced cytidine deaminase)
- IL2 (interleukin 2)
- PTGER3 (prostaglandin E receptor 3)
- CXCL13 (C-X-C motif chemokine ligand 13)
- POMC (proopiomelanocortin)
- EPO (erythropoietin)
- SOST (sclerostin)
- SUOX (sulfite oxidase)
- RPA2 (replication protein A2)
- MRE11 (MRE11 double strand break repair nuclease)
- CCND2 (cyclin D2)
- ATR (ATR checkpoint kinase)
- GLRX2 (glutaredoxin 2)
- CBX4 (chromobox 4)
- FTMT (ferritin mitochondrial)
- F8 (coagulation factor VIII)
- EZH2 (enhancer of zeste 2 polycomb repressive complex 2 subunit)
- CD34 (CD34 molecule)
- ISCU (iron-sulfur cluster assembly enzyme)
- LRRK2 (leucine rich repeat kinase 2)
- IMPDH2 (inosine monophosphate dehydrogenase 2)
- SLC2A9 (solute carrier family 2 member 9)
- MEG3 (maternally expressed 3)
- SLC2A1 (solute carrier family 2 member 1)
- H19 (H19 imprinted maternally expressed transcript)
- SOD1 (superoxide dismutase 1)
- FGFR3 (fibroblast growth factor receptor 3)
- RPA1 (replication protein A1)
- SST (somatostatin)
- F9 (coagulation factor IX)
- BCL2 (BCL2 apoptosis regulator)
- FTH1 (ferritin heavy chain 1)
- GSTA3 (glutathione S-transferase alpha 3)
- PPP2R3C (protein phosphatase 2 regulatory subunit B''gamma)
- SELENOP (selenoprotein P)
- CDK1 (cyclin dependent kinase 1)
- DTL (denticleless E3 ubiquitin protein ligase adapter)
- POU5F1 (POU class 5 homeobox 1)
- RGS2 (regulator of G protein signaling 2)
- TNFSF13B (TNF superfamily member 13b)
- KCNQ1OT1 (KCNQ1 opposite strand/antisense transcript 1)
- CFTR (CF transmembrane conductance regulator)
- GABRA5 (gamma-aminobutyric acid type A receptor subunit alpha5)
- AURKA (aurora kinase A)
